Gene list: Motor Cortex-cluster-RORB+ LAMA4+ Layer 3-5 Glutamatergic Neuron
Species: Homo sapiens
Database: Enrichr library Azimuth 2023
Set type: marker genes of a cell type
Resource: https://azimuth.hubmapconsortium.org/

Genes (9):
RMST, RORA, DACH1, RORB, CUX2, LAMA4, IL1RAP, ANTXR2, PLCH1
